# regulation of type 2 immune response

Organism: Mus musculus
Source: Gene Ontology annotations
Aspect: biological process
Evidence codes: IMP mutant phenotype

Any process that modulates the frequency, rate, or extent of a type 2 immune response.

Genes annotated directly (1):
- Ecm1 (extracellular matrix protein 1): acts upstream of or within, IMP PMID:21217760

Further genes annotated to more specific terms (33):
- Arg2 (arginase type II)
- Gata3 (GATA binding protein 3)
- Tnfsf4 (tumor necrosis factor (ligand) superfamily, member 4)
- Socs5 (suppressor of cytokine signaling 5)
- Il27ra (interleukin 27 receptor, alpha)
- Prkcz (protein kinase C, zeta)
- Ifnb1 (interferon beta 1, fibroblast)
- Stat6 (signal transducer and activator of transcription 6)
- Arg1 (arginase, liver)
- Nlrp3 (NLR family, pyrin domain containing 3)
- Ascl2 (achaete-scute family bHLH transcription factor 2)
- Irf1 (interferon regulatory factor 1)
- Anxa1 (annexin A1)
- Il33 (interleukin 33)
- Ndfip1 (Nedd4 family interacting protein 1)
- Rara (retinoic acid receptor, alpha)
- Dennd1b (DENN domain containing 1B)
- Ccr2 (C-C motif chemokine receptor 2)
- Ido1 (indoleamine 2,3-dioxygenase 1)
- Nod2 (nucleotide-binding oligomerization domain containing 2)
- Rsad2 (radical S-adenosyl methionine domain containing 2)
- Bcl6 (B cell leukemia/lymphoma 6)
- Cd74 (CD74 antigen (invariant polypeptide of major histocompatibility complex, class II antigen-associated))
- Il4 (interleukin 4)
- Il18 (interleukin 18)
- Xcl1 (chemokine (C motif) ligand 1)
- Hlx (H2.0-like homeobox)
- Cd81 (CD81 antigen)
- Clcf1 (cardiotrophin-like cytokine factor 1)
- Tbx21 (T-box 21)
- Il4ra (interleukin 4 receptor, alpha)
- Zfp35 (zinc finger protein 35)
- Il6 (interleukin 6)

Identifier: GO:0002828
Parent terms: is a regulation of immune response
Regulates: regulates type 2 immune response
Child terms with annotated genes: negative regulation of type 2 immune response (15); positive regulation of type 2 immune response (18); regulation of T-helper 2 cell differentiation (14); regulation of T-helper 2 cell cytokine production (12)
